Organism: Escherichia coli K-12
Source: Gene Ontology annotations
Aspect: molecular function
Evidence codes: EXP inferred from experiment; IBA biological aspect of ancestor; IDA direct assay; IEA electronic annotation

Genes annotated directly (1):
- panF (pantothenate:Na(+) symporter): enables, EXP PMID:2193919; IDA PMID:3888959; IEA; IBA

GO term: pantothenate transmembrane transporter activity
Enables the directed movement of pantothenate across a membrane. Pantothenate is the anion of pantothenic acid, the amide of beta-alanine and pantoic acid; it is a B complex vitamin that is a constituent of coenzyme A and is distributed ubiquitously in foods.
Identifier: GO:0015233
Synonyms: vitamin B5 transmembrane transporter activity
Parent terms: is a monocarboxylic acid transmembrane transporter activity; is a modified amino acid transmembrane transporter activity; is a vitamin transmembrane transporter activity
